GO term: nucleic acid binding
Species: Danio rerio
Database: Gene Ontology annotations
Description: Binding to a nucleic acid.
Identifier: GO:0003676
Parent terms: is a binding
Child terms with annotated genes: transcription regulatory region nucleic acid binding (734); DNA binding (1454); RNA binding (613); annealing activity (1)
Aspect: molecular function
Further genes annotated only to more specific terms: 1725
Evidence codes: IBA biological aspect of ancestor; IEA electronic annotation; ISS sequence or structural similarity

Genes annotated directly (2):
- samhd1a (SAM domain and HD domain 1a): enables, ISS
- ybx1 (Y box binding protein 1): enables, IEA; IBA

Genes annotated directly: enables, IEA (453):
a1cf, aars1, aars2, acin1a, acin1b, aggf1, ago1, ago2, ago3a, ago3b, ahcy, akap1a, akap1b, alkbh8, ankhd1, arpp21, ascc3, bicc1a, bicc2, blm, brip1, carhsp1, celf1, celf2, celf3a,
celf3b, celf4, celf5a, celf6, cherp, cirbpb, ciz1a, ciz1b, cmtr1, cnbpa, cnbpb, cnot4a, cnot7, cpeb1b, cpeb2, cpeb3, cpeb4a, cpeb4b, cpsf1, cpsf6, csdc2b, csde1, cstf2, cuzd1.1, dars2,
dazap1, dazl, dbf4b, ddb1, ddx10, ddx11, ddx17, ddx20, ddx21, ddx23, ddx24, ddx31, ddx39aa, ddx39b, ddx3xa, ddx3xb, ddx4, ddx41, ddx42, ddx43, ddx46, ddx5, ddx51, ddx52, ddx55,
ddx6, ddx61, dhx15, dhx29, dhx30, dhx33, dhx34, dhx35, dhx36, dhx37, dhx40, dhx57, dhx8, dhx9, dicer1, dnajc17, dnajc21, dnd1, eef1akmt1, eif3ba, eif3g, eif4a2, eif4a3, eif4ba, eif4bb,
eif4h, elavl1a, elavl1b, elavl2, elavl3, elavl4, enox1, enox2, enpp2, enpp2l, esrp1, esrp2, ewsr1a, ewsr1b, exd1, exd3, exosc1, exosc10, fan1, fancm, fubp1, fubp3, fus, fxr1, g3bp1,
g3bp2b, gcdhb, gng2, gpank1, gpatch1, gpatch11, gpatch2, gpatch3, gpatch4, gpatch8, gpkow, grsf1, hdlbpa, hdlbpb, helq, hfm1, hivep1, hivep3b, hltf, hnrnpa0a, hnrnpa1a, hnrnpa1b, hnrnpa3, hnrnpca, hnrnpcb,
hnrnpdl, hnrnph1l, hnrnph3, hnrnpk, hnrnpm, hnrpkl, hspa12b, igf2bp1, igf2bp2a, igf2bp2b, igf2bp3, ighmbp2, im:7147916, isg20, khdrbs2, khdrbs3, khsrp, krr1, larp7, lin28aa, lin28ab, lin28b, LOC100150025, matr3l1.1, matr3l1.2,
mcm3ap, mettl4, mettl5, mex3a, mex3c, msi1b, msi2a, msi2b, mterf4, mthfsd, myef2, nars1, ncbp2, ncoa5, neil3, nfx1, nifk, nkrf, nol8, nova2, npm1a, npm1b, nucleolin, nup35, nxf1a,
nxf1b, pabpc1a, pabpn1l, pan2, parn, parp14rs1, parp14rs4, pcbp3, pcbp4, pdcd11, piwil1, piwil2, plex9.2, pno1, pogza, pogzb, pola1, poldip3, pole, polq, polr2a, polr2g, polr2i, ppargc1a, ppargc1b,
ppil4, pprc1, pspc1, ptbp1b, ptbp2a, ptbp2b, ptbp3, puf60a, puf60b, qki2, qkia, qkib, r3hcc1, r3hcc1l, r3hdm1, r3hdm2, ralyla, ralylb, raver1, raver2, rbbp6, rbfox1, rbfox1l, rbfox2, rbfox3a,
rbfox3b, rbm10, rbm11, rbm12bb, rbm14b, rbm15, rbm15b, rbm17, rbm18, rbm19, rbm20, rbm22, rbm24a, rbm24b, rbm25a, rbm25b, rbm26, rbm27, rbm33a, rbm4.1, rbm41, rbm42, rbm44, rbm45, rbm46,
rbm47, rbm48, rbm5, rbm6, rbm7, rbm8a, rbms1a, rbms1b, rbms2a, rbms3, rbmx, rbmx2, rbpms, rbpms2a, rcan1b, rcan2, rdm1, recql, recql4, recql5, rev3l, rexo1, rexo2, rexo4, rexo5,
rnaseh1, rnasel3, rnpc3, rnps1, rpa1, rpp25a, rpp25b, rps18, rtel1, safb, sart3, scaf4a, scaf4b, scaf8, scaper, setd1a, setd1ba, setd1bb, sf1, sf3b3, sf3b4, sfpq, si:ch1073-335m2.2, si:ch211-131k2.2, si:ch211-133n4.9,
si:ch211-165i18.2, si:ch211-227p7.1, si:ch211-271b14.1, si:ch211-89o9.4, si:ch73-190f9.4, si:dkey-181m9.8, si:dkey-23f9.11, si:dkey-23f9.12, si:dkey-23f9.8, si:dkey-23f9.9, si:dkey-243k1.3, si:dkey-27d5.4, si:dkey-33c12.4, si:dkey-77f5.3, si:dkey-85k7.10, si:dkey-93h22.8, si:rp71-1d10.8, skic2, slirp, sltm, snd1, snrnp200, snrnp35, snrpb2, snrpc,
sonb, spag7, spen, srbd1, srek1, srek1ip1, srsf10a, srsf1a, srsf1b, srsf3a, srsf3b, srsf6a, srsf7b, srsf9, ssb, sugp1, supt6h, syncripl, synj1, tardbpa, tas2r200.1, tcea2, tcea3, tdrd12, tdrd9,
tdrkh, tefm, tfip11, tial1, tlr18, tmdd1, tmem63ba, tmem63bb, tnrc6ba, tnrc6bb.1, tnrc6c1, tnrc6c2, toe1, trmt11, trnau1apa, trnau1apb, tsen15, tsen34, tsn, ttc14, tut1, tut4, tut7, u2af2a, u2af2b,
u2surp, uhmk1, upf3a, upf3b, wbp4, wrn, wu:fd46g04, xrn1, xrn2, ythdc2, zcchc10, zcchc14, zcchc17, zcchc2, zcchc7, zcrb1, zdbf2, zfhx3a, zfhx3b, zfhx4, zfr, zfr2, zgc:110045, zgc:113265, zgc:113436,
zgc:113516, zgc:123010, zgc:152968, zgc:153118, zgc:158445, zgc:163098, zgc:171310, zgc:171482, zgc:174353, zgc:174355, zgc:174357, zgpat, zmat3, zmat4a, znf318, znf346, znf385a, znf385b, znf385c, znf385d, znf593, znf622, znf638, znf830, znfl1b,
znfl1g, zranb3, zrsr2
